Set: SEMA3E
Species: Homo sapiens
Database: Harmonizome dataset Pathway Commons Protein-Protein Interactions
Description: sema domain, immunoglobulin domain (Ig), short basic domain, secreted, (semaphorin) 3E. Semaphorins are a large family of conserved secreted and membrane associated proteins which possess a semaphorin (Sema) domain and a PSI domain (found in plexins, semaphorins and integrins) in the N-terminal extracellular portion. Based on sequence and structural similarities, semaphorins are put into eight classes: invertebrates contain classes 1 and 2, viruses have class V, and vertebrates contain classes 3-7. Semaphorins serve as axon guidance ligands via multimeric receptor complexes, some (if not all) containing plexin proteins. This gene encodes a class 4 semaphorin. This gene encodes a class 3 semaphorin. Multiple transcript variants encoding different isoforms have been found for this gene.[provided by RefSeq, May 2010] (NCBI Entrez Gene Database, 9723)
Link: http://www.ncbi.nlm.nih.gov/gene/9723
Set type: interacting protein
Association: protein-protein associations from low-throughput or high-throughput protein-protein interaction data
Measurement: association by data aggregation

Genes (3):
PIP5K1B, PLXND1, RRAS
